microRNA set: Sptbn1
Species: Mus musculus
Database: miEAA, miRTarBase mature

microRNAs (3):
mmu-miR-677-5p, mmu-miR-383-5p, mmu-miR-144-3p
